SLC25A1 (Homo sapiens): relations recorded in MSigDB transcription factor motif sets

SLC25A1 has its expression controlled by AR; E2F1; ELK1; ESR1; HNF4A; NR2F2; PPARA; SP1 [PMID 18706393].